Organism: Caenorhabditis elegans
Source: WormEnrichr library GO Biological Process AutoRIF Predicted zscore
Set type: genes predicted for the term from their co-expression with genes already linked to it

Genes (200):
adm-2, aex-3, afd-1, ajm-1, alg-1, apa-2, asd-2, atf-7, atg-2, attf-4, B0198.3, bam-2, bed-2, bug-1, C05A9.2, C17H11.6, C24A8.6, camt-1, cbp-1, cdh-1, cfi-1, chd-7, cls-3, cst-2, ctbp-1,
daf-1, daf-19, daf-3, daf-4, daf-5, ddr-2, dep-1, dgk-1, din-1, dip-2, dlg-1, dmd-6, dnbp-1, dpy-21, dsh-1, dyc-1, dyn-1, dys-1, egl-10, egl-19, egl-2, egl-27, egl-30, egl-44, egl-8,
etr-1, exc-7, F26F12.3, F28C1.3, F32B5.7, F33G12.6, F39C12.1, F46H5.4, F52G3.1, F54C8.6, F57A8.1, F58D5.5, fkh-7, fln-2, fmil-1, frm-3, frm-7, ftt-2, gap-2, gbb-1, gfrl-1, gid-2, gpb-1, grk-1, hda-4,
hif-1, hlb-1, hlh-30, hpk-1, inx-1, jac-1, jmjd-3.1, jph-1, K02A6.3, K05F1.6, K09F5.6, K10C3.4, kin-20, klc-2, kpc-1, ldb-1, let-526, lin-14, lin-17, lin-59, lit-1, lrch-1, lron-11, M02E1.1, madd-2,
magi-1, mbk-2, mdt-15, mef-2, mig-10, mig-15, mig-38, miz-1, mml-1, mnk-1, mpz-1, myrf-2, ncam-1, ncx-3, nhl-3, nhr-1, nhr-4, nhr-46, nhr-88, nlg-1, nlr-1, nrx-1, nsy-1, olrn-1, pac-1,
pef-1, pes-4, pha-4, pitp-1, pkc-1, plc-1, plx-1, plx-2, pqn-41, pry-1, ptp-1, ptp-3, ptrn-1, R04E5.8, rgs-6, rho-1, rig-1, rpm-1, scd-1, sea-2, sem-4, shn-1, slo-1, sma-9, smp-1,
spc-1, spv-1, sup-37, syd-1, syd-2, syg-1, T01D3.3, T13H5.1, T28D6.4, tag-278, tax-6, ten-1, tmem-184, toca-1, toe-4, tol-1, tpa-1, ttyh-1, tub-2, twk-2, unc-10, unc-103, unc-13, unc-16, unc-2,
unc-33, unc-44, unc-49, unc-51, unc-53, unc-70, unc-73, unc-83, unc-9, unc-94, vab-3, vhp-1, W03G11.4, W06H8.6, wdfy-3, Y39G10AR.11, Y43F8C.3, Y54G2A.26, Y64G10A.7, zag-1, ZC190.4, ZC443.3, zfh-2, zfp-1, zoo-1

Gene set: activation of MAPK activity (GO:0000187)
